Organism: Homo sapiens
Source: miEAA, GO Annotations indirect mature

microRNAs (30):
hsa-miR-1282, hsa-miR-1287-3p, hsa-miR-1288-5p, hsa-miR-1343-5p, hsa-miR-182-3p, hsa-miR-1909-3p, hsa-miR-218-5p, hsa-miR-3157-5p, hsa-miR-335-5p, hsa-miR-3682-3p, hsa-miR-3689d, hsa-miR-383-5p, hsa-miR-4251, hsa-miR-4303, hsa-miR-4329, hsa-miR-4443, hsa-miR-4502, hsa-miR-4690-5p, hsa-miR-4691-3p, hsa-miR-4802-5p, hsa-miR-5690, hsa-miR-5707, hsa-miR-6090, hsa-miR-6165, hsa-miR-6510-5p,
hsa-miR-6722-3p, hsa-miR-6732-3p, hsa-miR-6761-5p, hsa-miR-6851-5p, hsa-miR-939-5p

microRNA set: benzodiazepine receptor binding (GO:0030156)
